Organism: Saccharomyces cerevisiae S288C
Source: Gene Ontology annotations
Aspect: molecular function
Evidence codes: IBA biological aspect of ancestor; IDA direct assay; IEA electronic annotation; RCA reviewed computational analysis

Genes annotated directly (1):
- SPE2: enables, IDA PMID:2266128; IEA; IBA; RCA (part of spermine biosynthetic process; occurs in cytosol; has input hydron; has input S-adenosyl-L-methionine zwitterion; has output carbon dioxide); 3 more

GO term: adenosylmethionine decarboxylase activity
Catalysis of the reaction: S-adenosyl-L-methionine + H+ = S-adenosylmethioninamine + CO2.
Identifier: GO:0004014
Synonyms: adenosyl methionine decarboxylase activity
Parent terms: is a carboxy-lyase activity
